Organism: Mus musculus
Source: Gene Ontology annotations
Aspect: biological process
Evidence codes: IDA direct assay; IEA electronic annotation; IGI genetic interaction; IMP mutant phenotype; ISO sequence orthology; ISS sequence or structural similarity

Genes annotated directly (5):
- Il4 (interleukin 4): acts upstream of or within, IGI with Stat6 PMID:20706986
- Mtor (mechanistic target of rapamycin kinase): involved in, IMP PMID:26410627
- Spn (sialophorin): involved in, ISS; IEA; ISO
- Stat6 (signal transducer and activator of transcription 6): acts upstream of or within, IGI with Il4 PMID:20706986
- Tbx21 (T-box 21): involved in, IDA PMID:10761931

GO term: T-helper 1 cell lineage commitment
The process in which a CD4-positive, alpha-beta T cell becomes committed to becoming a T-helper 1 cell, a CD4-positive, alpha-beta T cell specialized to promote immunological processes often associated with resistance to intracellular bacteria, fungi, and protozoa, and pathological conditions such as arthritis.
Identifier: GO:0002296
Synonyms: T-helper 1 cell fate commitment; Th1 cell lineage commitment; Th1 fate commitment
Parent terms: is a T-helper cell lineage commitment; part of T-helper 1 cell differentiation
